# PMC2737000__F4

Organism: Homo sapiens
Source: Harmonizome dataset PFOCR Pathway Figure Associations 2024
Set type: pathway
Association: protein-pathway associations extracted from figures in published literature
Measurement: association by literature curation

TNF-induced NFKB and apoptosis pathways (Pathway Figure Optical Character Recognition, )

Genes (17):
- IKBKB (inhibitor of nuclear factor kappa B kinase subunit beta)
- TRAF2 (TNF receptor associated factor 2)
- TRADD (TNFRSF1A associated via death domain)
- CDKN2A (cyclin dependent kinase inhibitor 2A)
- BCL2L2 (BCL2 like 2)
- PRKCA (protein kinase C alpha)
- GSK3B (glycogen synthase kinase 3 beta)
- TNFRSF10B (TNF receptor superfamily member 10b)
- BIRC2 (baculoviral IAP repeat containing 2)
- TNF (tumor necrosis factor)
- CSNK2A2 (casein kinase 2 alpha 2)
- FADD (Fas associated via death domain)
- FAS (Fas cell surface death receptor)
- MCL1 (MCL1 apoptosis regulator, BCL2 family member)
- BNIP3L (BCL2 interacting protein 3 like)
- BID (BH3 interacting domain death agonist)
- RELA (RELA proto-oncogene, NF-kB subunit)

Study: PMC2737000
Link: https://pfocr.wikipathways.org/figures/PMC2737000__F4.html
